# Fanconi anaemia nuclear complex

Organism: Xenopus laevis
Source: Gene Ontology annotations
Aspect: cellular component
Evidence codes: IEA electronic annotation; ISS sequence or structural similarity

A protein complex composed of the Fanconi anaemia (FA) proteins including A, C, E, G and F (FANCA-F). Functions in the activation of the downstream protein FANCD2 by monoubiquitylation, and is essential for protection against chromosome breakage.

Genes annotated directly (1):
- cenps.L (centromere protein S L homeolog): part of, ISS

Genes annotated directly: part of, IEA (7):
- faap24.L (FA core complex associated protein 24 L homeolog)
- fancc.L (FA complementation group C L homeolog)
- fanca.L (FA complementation group A L homeolog)
- fancl.L (FA complementation group L L homeolog)
- faap100.L (FA core complex associated protein 100 L homeolog)
- fancf.L (FA complementation group F L homeolog)
- fancg.S (FA complementation group G S homeolog)

Identifier: GO:0043240
Synonyms: FA complex; FA core complex; FA nuclear complex; Fanconi anaemia complex
Parent terms: is a nuclear protein-containing complex
